Organism: Homo sapiens
Source: miEAA, miRTarBase mature

microRNAs (5):
- hsa-miR-125a-5p
- hsa-miR-125b-5p
- hsa-miR-34a-5p
- hsa-miR-30c-5p
- hsa-miR-218-5p

microRNA set: PAM
